# cell-matrix adhesion

Organism: Canis lupus familiaris
Source: Gene Ontology annotations
Aspect: biological process
Evidence codes: IBA biological aspect of ancestor; IEA electronic annotation

The binding of a cell to the extracellular matrix via adhesion molecules.

Genes annotated directly (2):
- FREM2 (FRAS1 related extracellular matrix 2): involved in, IBA
- FRAS1 (Fraser extracellular matrix complex subunit 1): involved in, IBA

Genes annotated directly: involved in, IEA (26):
- ITGA1 (integrin subunit alpha 1)
- MADCAM1 (mucosal vascular addressin cell adhesion molecule 1)
- MUC4 (mucin 4, cell surface associated)
- CD63 (CD63 molecule)
- FGG (fibrinogen gamma chain)
- SNED1 (sushi, nidogen and EGF like domains 1)
- NID1 (nidogen 1)
- ITGB1BP1 (integrin subunit beta 1 binding protein 1)
- TECTA (tectorin alpha)
- RSU1 (Ras suppressor protein 1)
- ITGB4 (integrin subunit beta 4)
- COL3A1 (collagen type III alpha 1 chain)
- BCAM (basal cell adhesion molecule)
- ANGPTL3 (angiopoietin like 3)
- HOXD3 (homeobox D3)
- LIMS1 (LIM zinc finger domain containing 1)
- ADAMTS12 (ADAM metallopeptidase with thrombospondin type 1 motif 12)
- EPDR1 (ependymin related 1)
- ITGAD (integrin subunit alpha D)
- ITGB2 (integrin subunit beta 2)
- ITGA6 (integrin subunit alpha 6)
- EMILIN1 (elastin microfibril interfacer 1)
- NID2 (nidogen 2)
- ZYX (zyxin)
- SVEP1 (sushi, von Willebrand factor type A, EGF and pentraxin domain containing 1)
- TSC1 (TSC complex subunit 1)

Genes annotated directly: involved in, IBA; IEA (34):
CD34, CD96, FERMT1, FERMT2, FERMT3, FGB, FN1, HPSE, ILK, ITGA10, ITGA11, ITGA2, ITGA2B, ITGA3, ITGA4, ITGA5, ITGA7, ITGA8, ITGA9, ITGAE, ITGAL, ITGAM, ITGAV, ITGB1, ITGB3,
ITGB5, ITGB6, ITGB7, ITGBL1, LOC611363, MSLNL, OTOA, STRC, VTN

Further genes annotated to more specific terms (13):
ACTN2 ACTN3 CCL21 CDH11 CORO2B CTTN DDR1 PIP5K1A RCC2 RHOD TAOK2 VWA2 WHAMM

Identifier: GO:0007160
Parent terms: is a cell-substrate adhesion
Child terms with annotated genes: cell-matrix adhesion involved in ameboidal cell migration (2); calcium-independent cell-matrix adhesion (1); mesangial cell-matrix adhesion (2); focal adhesion assembly (11); smooth muscle cell-matrix adhesion (2)
